Organism: Homo sapiens
Source: Enrichr library Rummagene signatures
Set type: gene sets mined from supplementary tables of open-access papers
Resource: https://rummagene.com/

Labelled down (21):
- AATF (apoptosis antagonizing transcription factor)
- FRMD4A (FERM domain containing 4A)
- GREB1L (GREB1 like retinoic acid receptor coactivator)
- DAG1 (dystroglycan 1)
- JADE3 (jade family PHD finger 3)
- HERC4 (HECT and RLD domain containing E3 ubiquitin protein ligase 4)
- TFDP2 (transcription factor Dp-2)
- GPR137B (G protein-coupled receptor 137B)
- MDGA1 (MAM domain containing glycosylphosphatidylinositol anchor 1)
- NEMF (nuclear export mediator factor)
- SIAE (sialic acid acetylesterase)
- SLC45A4 (solute carrier family 45 member 4)
- CAPRIN1 (cell cycle associated protein 1)
- PDE5A (phosphodiesterase 5A)
- TRAPPC4 (trafficking protein particle complex subunit 4)
- TADA2A (transcriptional adaptor 2A)
- MCU (mitochondrial calcium uniporter)
- ZNF646 (zinc finger protein 646)
- POLR3C (RNA polymerase III subunit C)
- HP1BP3 (heterochromatin protein 1 binding protein 3)
- ALDH1A2 (aldehyde dehydrogenase 1 family member A2)

Gene set: PMC9161465-13046 2022 2391 MOESM3 ESM.xls-down T Vs N-Unnamed 14
Study: PMC9161465
